GO term: RNA polymerase I core promoter sequence-specific DNA binding
Species: Sus scrofa
Database: Gene Ontology annotations
Description: Binding to a regulatory region composed of the transcription start site and binding sites for transcription factors of the RNA polymerase I transcription machinery. This site is often referred to as the CORE element. In mammalian cells, the CORE element functions in conjunction with the Upstream Control Element (UCE), while in fungi, protozoa, and plants, the CORE element functions without a UCE.
Identifier: GO:0001164
Synonyms: RNA polymerase I CORE element sequence-specific DNA binding
Parent terms: is a core promoter sequence-specific DNA binding; is a RNA polymerase I transcription regulatory region sequence-specific DNA binding
Aspect: molecular function
Evidence codes: IBA biological aspect of ancestor; IEA electronic annotation

Genes annotated directly (7):
- A0A286ZYL9: enables, IBA
- F1STP6: enables, IBA
- RRN3 (RRN3 homolog, RNA polymerase I transcription factor): enables, IEA
- SMARCA4 (SWI/SNF related, matrix associated, actin dependent regulator of chromatin, subfamily a, member 4): contributes to, IEA
- SMARCB1 (SWI/SNF related, matrix associated, actin dependent regulator of chromatin, subfamily b, member 1): contributes to, IEA
- TAF1B (TATA-box binding protein associated factor, RNA polymerase I subunit B): enables, IEA; IBA
- TAF1C (TATA-box binding protein associated factor, RNA polymerase I subunit C): enables, IBA; IEA
